# esophagitis

Organism: Caenorhabditis elegans
Source: Alliance of Genome Resources disease annotations
Evidence codes: IEA electronic annotation

INFLAMMATION, acute or chronic, of the ESOPHAGUS caused by BACTERIA, chemicals, or TRAUMA.

Associated genes (4):
- aat-2 (Amino Acid Transporter): marker via orthology, IEA based on SLC7A5 (Hsa)
- dbl-1 (Protein dbl-1): marker via orthology, IEA based on BMP4 (Hsa)
- aat-3 (Large neutral amino acids transporter small subunit 1): marker via orthology, IEA based on SLC7A5 (Hsa)
- aat-1 (Large neutral amino acids transporter small subunit 1): marker via orthology, IEA based on SLC7A5 (Hsa)

Further genes annotated to more specific terms (49):
- cyp-34A5 (CYtochrome P450 family)
- cyp-35B3 (CYtochrome P450 family)
- cyp-33C12 (CYtochrome P450 family)
- cyp-33D1 (CYtochrome P450 family)
- cyp-35B2 (CYtochrome P450 family)
- zig-10 (Ig-like domain-containing protein)
- nhr-48 (Nuclear hormone receptor family member nhr-48;Nuclear receptor domain-containing protein)
- cyp-34A9 (CYtochrome P450 family)
- pbs-1 (Proteasome subunit beta)
- cyp-33C2 (CYtochrome P450 family)
- cyp-33E1 (CYtochrome P450 family)
- clp-4 (Calpain clp-4)
- clp-7 (Calpain catalytic domain-containing protein)
- cyp-33C9 (CYtochrome P450 family)
- clp-3 (Calpain catalytic domain-containing protein)
- let-23 (Receptor tyrosine-protein kinase let-23;receptor protein-tyrosine kinase)
- cyp-33C1 (CYtochrome P450 family)
- clp-1 (Calpain clp-1)
- cyp-33C5 (CYtochrome P450 family)
- cyp-34A8 (CYtochrome P450 family)
- dach-1 (CYtochrome P450 family)
- cyp-33B1 (CYtochrome P450 family)
- cyp-34A6 (CYtochrome P450 family)
- cyp-35A4 (CYtochrome P450 family)
- cyp-35A1 (CYtochrome P450 family)
- cyp-33C3 (CYtochrome P450 family)
- cyp-35B1 (CYtochrome P450 family)
- cyp-33E2 (CYtochrome P450 family)
- cyp-34A1 (CYtochrome P450 family)
- cyp-35C1 (CYtochrome P450 family)
- cyp-35D1 (putative cytochrome P450 cyp-35D1)
- cyp-34A2 (CYtochrome P450 family)
- daf-12 (Nuclear hormone receptor HR3;Nuclear hormone receptor family member daf-12)
- cyp-33C6 (CYtochrome P450 family)
- cyp-35A5 (CYtochrome P450 family)
- cyp-33C4 (CYtochrome P450 family)
- cyp-35A2 (CYtochrome P450 family)
- cyp-23A1 (CYtochrome P450 family)
- clp-6 (Calpain catalytic domain-containing protein)
- cyp-34A7 (CYtochrome P450 family)
- cyp-35A3 (CYtochrome P450 family)
- cyp-33A1 (CYtochrome P450 family)
- zoo-1 (Tight junction protein ZO-1)
- cyp-34A10 (CYtochrome P450 family)
- cyp-33D3 (CYtochrome P450 family)
- cyp-36A1 (putative cytochrome P450 CYP36A1)
- cyp-33C8 (CYtochrome P450 family)
- cyp-33C11 (CYtochrome P450 family)
- cyp-33C7 (CYtochrome P450 family)

Identifier: DOID:11963
Synonyms: acute esophagitis
Parent terms: is a esophageal disease
Child terms with annotated genes: eosinophilic esophagitis (43); peptic esophagitis (7)
